Organism: Homo sapiens
Source: ChEA3 tissue library, lymphatic
Content: genes co-expressed with the factor in samples of this tissue

Co-expressed genes (300):
BMS1P3, PDZK1P1, RP11-262H14.11, RP11-111F5.5, PAIP2, FBXO24, BBOF1, SMIM8, ZNF345, BMS1P7, CASP8AP2, ROCK1, STPG4, AAMDC, SERGEF, RP3-461F17.3, RP11-343C2.7, RP11-104G3.2, ANOS2P, LRRC37BP1, PIGBOS1, RP11-505K9.4, ZBTB45P1, ERICH6, BMS1P4,
ZNF518A, ARMH4, IFT70B, SMURF2P1, TUBA3E, AC093642.5, CTD-2666L21.1, TSTD3P, NUPR2, RP13-33H18.1, RNY4P13, RP11-27I1.4, MDP1, RPL23AP87, ESRRAP2, LINC00680, OR7E47P, RP11-453E17.3, HSFY2, RPL23AP53, THTPA, VPS11, ANKRD18CP, MRPL35P3, DEFB109D,
AC009120.3, CDIPTOSP, RP11-73B2.6, ALG1L2, C10orf143, RP11-402G3.3, ZNF596, XX-FW81066F1.2, CST13P, TSSK1B, RP5-937E21.8, TPTE2P2, STRIP1, CXorf51B, TRGV1, NBPF1, ABO, GPR79P, AC005779.2, NCOR1P1, ZDHHC4, CATSPERZ, ADAM7, RP11-402G3.5, RP11-382B18.5,
TUBA3C, RP11-123K3.4, H2BC1, GS1-259H13.13, LRRC7, TRPC5OS, ZNF154, RP11-343C2.9, C16orf82, GNRHR, DCP1A, TPTE, RP11-15H20.8, SNAPC5, SUGT1P1, NBPF5P, CCDC150P1, SMIM2, RP11-475I24.9, RP11-303G3.6, ZNF718, SLC30A5, RP11-84A14.6, PFN1P3, SCAMP1,
RP11-1223D19.1, AC096579.13, RP4-614O4.11, MATN1, SEPTIN14P19, PGBD4P3, MIPEPP3, SYNJ2BP-COX16, PDPK2P, RP11-128B16.5, RP11-756A22.7, PFN1P4, PARGP1, CD99P1, RPS21P4, ATE1OSP, DNAAF4, HCG22, WASHC2EP, RP1-172N19.1, RP3-465N24.5, CTD-2547E10.6, RP11-407P15.1, PPP1R2B, ZFP90,
PPP1R2, CTD-2313N18.7, NBDY, GLUD1P2, MRPS31P4, CSPG4P11, AC004381.8, ERMAP, RP1-302G2.5, FAM236A, RP11-795F19.5, CSNK1G1, CH17-472G23.2, ZNF761, AC010547.9, TDH, SUGT1, RP11-690I21.3, RP11-574E24.3, RP11-141C7.2, RFX4, RP11-50E11.2, ENPP7P1, RNASE11, RP11-55J15.2,
MRPL46, INHCAP, LINC00674, FAM238A, RP11-6B6.3, CCDC196, AC068279.3, AC016582.2, GFOD3P, RP11-23J9.6, CHMP4A, RP3-511B24.5, POLR1HASP, HCG27, INCA1, RP11-295P9.13, RP11-885B4.2, DEFB109B, CSPG4P5, ANKRD20A5P, GCSHP3, PSPC1P1, SPNS1, NOL12, CTB-161M19.2,
BMS1P2, ZNF605, RP11-458D21.5, ALX3, RP11-96C23.11, SUGT1P3, CC2D2B, ZNF550, ACYP2, AC007875.2, AC027612.6, RP11-322N21.2, SNUPN, RP11-23J9.7, TRIM17, RP11-6L6.2, CCDC179, AC000095.12, CCDC180, PPP1R2P1, XX-CR54.1, CSPG4P10, FER1L5, SDHAP1, RP11-504P24.3,
AF011889.5, RP11-392E22.5, RP1-37E16.12, TMEM191C, PFN1P8, TZMP1, RBBP4P2, SLC71A3P, NKX6-2, TRIM26BP, SEC22B, KCNJ13, NR2E3, FIGNL2, AC092651.1, WDR89, RP11-69H7.2, POM121L9P, WASHC2FP, PARG, OR5BK1P, RP11-43F13.1, RP11-206L10.8, CFAP99, PRPF18,
HMGB3P20, ULK4P2, AC025263.3, CEP164P1, XXBAC-BPG32J3.20, FUT4, ADPRHL1, RBM4B, CH17-270A2.2, UBE2Q2P1, FAM182B, CBR3, RP11-369J21.13, OR2C3, OR7E126P, ATG101, AC010980.2, AC092835.2, RP1-283E3.4, CCDC192, PKD1L3, ZFP92, POLDIP2, RP11-697N18.3, GOLGA8M,
NKAPP1, LRRC77P, RIOX1, CWC15, C1QTNF9B, KCTD11, VMA12, RAB28P5, PDXDC1, ABHD16A, LA16C-306E5.2, HERC2P4, CREB1, PFN1P6, PARP4P3, RP11-495P10.10, RPL23AP34, ERVMER34-1, WEE2, PDXDC2P, ZC3H10, MISFA, C6orf47, RPSAP41, TTC36,
AC008132.13, ZNF512, ST7, FADD, CERS6, CCDC200, SSUH2, TIMM23B, NSFL1C, RP11-204M4.2, EIF4ENIF1, ZNF629, E2F4, MTRF1L, ADAM20P1, GAPDHS, SRP54-AS1, ADRB3, ST3GAL1P1, GPAA1P2, KIF27, AC130709.1, BMS1, RP11-346J10.2, CH17-478G19.2

Transcription factor: ZNF415 (zinc finger protein 415)
